GO term: G protein-coupled purinergic nucleotide receptor activity
Species: Xenopus laevis
Database: Gene Ontology annotations
Description: Combining with a purine nucleotide and transmitting the signal across the membrane by activating an associated G-protein; promotes the exchange of GDP for GTP on the alpha subunit of a heterotrimeric G-protein complex.
Identifier: GO:0045028
Synonyms: G protein coupled purinergic nucleotide receptor activity; G-protein coupled purinergic nucleotide receptor activity; purinergic nucleotide receptor activity, G protein coupled; purinergic nucleotide receptor activity, G-protein coupled
Parent terms: is a purinergic nucleotide receptor activity; is a G protein-coupled receptor activity
Child terms with annotated genes: G protein-coupled ATP receptor activity (2)
Aspect: molecular function
Evidence codes: IEA electronic annotation

Genes annotated directly: enables, IEA (14):
- gpr87.S (G protein-coupled receptor 87 S homeolog)
- p2ry1.L (purinergic receptor P2Y, G-protein coupled, 1 L homeolog)
- p2ry1.S (purinergic receptor P2Y, G-protein coupled, 1 S homeolog)
- p2ry12.L (purinergic receptor P2Y, G-protein coupled, 12 L homeolog)
- p2ry12.S (purinergic receptor P2Y, G-protein coupled, 12 S homeolog)
- p2ry13.L (purinergic receptor P2Y, G-protein coupled, 13 L homeolog)
- p2ry14.L (purinergic receptor P2Y14 L homeolog)
- p2ry14.S (purinergic receptor P2Y14 S homeolog)
- p2ry2.L (purinergic receptor P2Y, G-protein coupled, 2 L homeolog)
- p2ry2.S (purinergic receptor P2Y, G-protein coupled, 2 S homeolog)
- p2ry4.L (pyrimidinergic receptor P2Y, G-protein coupled, 4 L homeolog)
- p2ry6.L (pyrimidinergic receptor P2Y, G-protein coupled, 6 L homeolog)
- p2ry6.S (pyrimidinergic receptor P2Y, G-protein coupled, 6 S homeolog)
- p2ry8.S (P2Y receptor family member 8 S homeolog)

Further genes annotated to more specific terms (2):
p2ry11.S, p2ry11.L
